neural crest cell development
Macaca mulatta, Gene Ontology annotations

The process aimed at the progression of a neural crest cell over time, from initial commitment of the cell to its specific fate, to the fully functional differentiated cell.

Identifier: GO:0014032
Parent terms: is a stem cell development; part of neural crest cell differentiation
Child terms with annotated genes: neural crest cell migration (21); cardiac neural crest cell development involved in heart development (7)
Aspect: biological process
Evidence codes: IBA biological aspect of ancestor; IEA electronic annotation

Genes annotated directly (1):
- SOX8 (SRY-box transcription factor 8): involved in, IBA

Genes annotated directly: involved in, IEA (6):
CDH2, KBTBD8, KLHL12, TCOF1, NOLC1, SNAI2

Further genes annotated to more specific terms (22):
- CDC42 (cell division cycle 42)
- PITX2 (paired like homeodomain 2)
- HTR2B (5-hydroxytryptamine receptor 2B)
- GFAP (glial fibrillary acidic protein)
- FOLR1 (folate receptor alpha)
- PHOX2B (paired like homeobox 2B)
- SEMA3A (semaphorin 3A)
- CORO1C (coronin 1C)
- HAND2 (heart and neural crest derivatives expressed 2)
- SEMA3F (semaphorin 3F)
- SEMA3C (semaphorin 3C)
- NRP1 (neuropilin 1)
- ERBB4 (erb-b2 receptor tyrosine kinase 4)
- RADIL (Rap associating with DIL domain)
- SOX10 (SRY-box transcription factor 10)
- PHACTR4 (phosphatase and actin regulator 4)
- SEMA3D (semaphorin 3D)
- EDN1 (endothelin 1)
- EDNRA (endothelin receptor type A)
- JAG1 (jagged canonical Notch ligand 1)
- NRP2 (neuropilin 2)
- FN1 (fibronectin 1)
